GO term: siRNA 3'-end processing
Species: Gallus gallus
Database: Gene Ontology annotations
Description: The process of forming the mature 3' end of a siRNA molecule.
Identifier: GO:1990432
Synonyms: siRNA 3' end processing; small interfering RNA 3'-end processing
Parent terms: is a regulatory ncRNA 3'-end processing
Aspect: biological process
Evidence codes: IBA biological aspect of ancestor

Genes annotated directly (2):
- PARN (poly(A)-specific ribonuclease): involved in, IBA
- PNLDC1 (PARN like, ribonuclease domain containing 1): involved in, IBA
